# spermatogenic failure 25

Organism: Homo sapiens
Source: Rat Genome Database disease ontology annotations
Evidence codes: IAGP association of genotype and phenotype

A spermatogenic failure characterized by maturation arrest at the primary spermatocyte stage resulting in severe oligozoospermia or azoospermia, small testes, and infertility that has material basis in homozygous or compound heterozygous mutation in the TEX15 gene on chromosome 8p12.

Genes annotated directly (1):
- TEX15 (testis expressed 15, meiosis and synapsis associated): IAGP from ClinVar; IAGP from OMIM; IAGP from ClinVar PMID:25741868; 2 more

Identifier: DOID:0111920
Synonyms: SPGF25
Parent terms: is a autosomal recessive disease; is a spermatogenic failure
